Gene list: PMC9700786-41467 2022 34980 MOESM5 ESM.xlsx-Full Length CHK2 Kinase Screen-Replicate 3 CHEK2
Species: Homo sapiens
Database: Enrichr library Rummagene kinases
Study: PMC9700786
Set type: gene sets mined from supplementary tables of open-access papers
Resource: https://rummagene.com/

Genes (39):
ABCC1 AHCYL2 ALS2 APC2 BIN2 BPTF CD68 CEP95 CNNM4 CNOT2 CPSF4 CRHR1 DOCK2 FRMD6 FZR1 GAPVD1 GIGYF1 INPP5E ITGB1BP1 KMT2A KNL1 LINC02210-CRHR1 LNX1 NDRG1 NDRG2
PCTP PI4KA PITPNM2 PRKD2 RIMS2 SEMA6A SLAMF1 SMTN SPRY2 ZNF251 ZNF266 ZNF561 ZNF562 ZNF652
